Sry-delta (Serendipity delta)
Drosophila melanogaster, TFLink, small- and large-scale evidence

Targets (823):
0670, 14-3-3zeta, 312, Acn, Ada2a, Aef1, Agps, Alh, Alh-RI, Alhambra, alph, alph-RE, alpha-Man-IIb, alphaTub84B, anne, Anp, Anp32a, AnxB9, Aprt, Apt1, aqz, Arfrp1, Arp53D, Art1, Art4,
Asator, AspRS, ast, Atf-2, Atg12, Atg13, Atg17, Atg8a, ATP7, Atxn7, ave, bai, Bap55, Bap60, barc, baz, BcDNA.GH07921, bcn92, BEAF-32, BEAF-32-RA, beta'COP, betaTub56D, Bgb, Bicra, bigmax,
Bin1, bl-RB, bocks, BOD1, Br140, Brca2, Brf, BTBD9, btn, btn-RA, Bub1, Bulli, Bx42, C3G, cactin, CalpA, Cap-H2, Cap-H2-RB, Caper, Capr, caz, Cbp20, CCHa1-R, CCT1, CCT8,
Cdk8, cert, CG10057, CG10098, CG10147, CG10340, CG10347, CG10418, CG10445, CG10467, CG10467-RA, CG10543, CG10543-RC, CG10803, CG10982, CG11030, CG1105, CG11089, CG11180, CG11180-RA, CG11247, CG11267, CG11396, CG11779, CG11779-RA,
CG11779-RB, CG11811, CG11844-RB, CG11857, CG11873-RA, CG11927, CG11964, CG11975, CG12016, CG12077-RA, CG12112, CG12118, CG12129, CG12155, CG12204, CG12301, CG12728, CG12783, CG12929, CG12929-RA, CG12929-RB, CG13005, CG13016, CG13018, CG13097,
CG13603, CG13667, CG13667-RB, CG13806, CG1407, CG1416, CG14200, CG14200-RA, CG14220, CG14235-RA, CG14244, CG14270, CG14414, CG14442, CG14442-RA, CG14561, CG14767, CG14767-RB, CG1492, CG15160, CG15356, CG15356-RA, CG15362, CG15390, CG15465,
CG15561, CG15609-RE, CG16833-RB, CG1703, CG17068, CG17078, CG17129, CG17159, CG17219, CG17562, CG17834, CG1809, CG1812, CG1824, CG18259, CG1840, CG18815-RA, CG1951, CG1965, CG2003, CG2004, CG2246, CG2247, CG2519, CG2765,
CG2818, CG2852, CG2887, CG2889, CG2924, CG2991, CG30122, CG30122-RB, CG3032, CG30349, CG30373, CG3038, CG30389, CG31041, CG31041-RA, CG31122, CG31123, CG31125, CG31149-RA, CG31195, CG31381, CG31381-RA, CG3163, CG31922, CG31955,
CG32017, CG32066, CG32133-RA, CG32576, CG32579, CG32767, CG32767-RB, CG32856, CG33067, CG3309, CG33111, CG33203, CG33932, CG33977-RA, CG34015, CG34133, CG34150, CG34164, CG34174, CG34250, CG34290, CG34348, CG34415-RC, CG3609, CG3626,
CG3632, CG3744, CG3902, CG4119, CG42258, CG42354, CG42526, CG42542, CG42613, CG4313, CG4360, CG43739, CG4452, CG4455, CG45049, CG4593, CG4612, CG4615, CG4972, CG5087, CG5149, CG5174, CG5757, CG5877, CG5916,
CG6144, CG6204, CG6294, CG6299, CG6420, CG6547-RA, CG6695, CG6788, CG6961, CG6983, CG7139, CG7453, CG7484, CG7556, CG7564, CG7744, CG7943, CG8003, CG8032, CG8149, CG8176, CG8195, CG8312, CG8321, CG8419,
CG8531, CG8613, CG8668, CG8950, CG9175, CG9216, CG9302, CG9577, CG9795, CG9917, CG9921, CG9945, CheA56a, chic, chif, chm, chm-RA, Chpf, Chrac-16, CIAPIN1, Ciz1, CkIalpha, CkIIbeta, cm, Coa7,
Coa8, Cortactin, COX6B, CrebB, Creld, Crk, CTCF, ctp, Cul5, CycB, Cyfip, Daxx, dbeta3GnT, Deaf1, Der-2, dgrn, Dh44, Dhdds, dikar, DIP2, dj-1beta, Doa, Dp1, Dpm2, Dpm3,
e(r), E(var)3-9, eas, ecd, eEF1gamma, Efa6, eff, Ehbp1, eIF2alpha, eIF3c, eIF4A, eIF4E1, eIF4E6, eIF4G2, eIF4H1, elm, EloB, EMC1, enc, endos, Ephrin, eRF1, ERp44, Fibp, Fkbp39,
flfl, Flo2, foi, fra, fra-RA, frtz, fs(1)h, fs(2)ltoPP43, fs(2)ltoPP43-RA, fs(2)ltoPP43-RB, FucT6, g, G9a, Galphas, Gas41, GatC, gcl, Ggamma1, Girdin, GlcAT-S, goe, Gpat4, Grip, grsm, Grx5,
GstO1, gudu, Gug, Hacl, Hat1, hdm, HemK2, heph, Hers, Hil, Hip1, Hmt4-20, Hmu, Hmu-RA, HnRNP-K, Hph, hppy, Hsc70-5, Hsp110, HSPC300, hts, hyd, Hyls1, I-2, Ice1,
icln, imd, Incenp, IntS4, iPLA2-VIA, Irc, ire-1-RC, Ire1, jagn, JhI-21, jigr1, jog-RB, Jon65Ai, Jra, jvl, Kap3, Kat60, katanin-60-RA, KdelR, Kdm3, Kif3C, kis, kis-RA, kis-RC, Klp67A,
Kpc1, Kr-h2, Krn, ksh, l(1)G0020, l(1)G0289, l(3)psg2, La, Lap1, larp, lds, lectin-22C, levy, Lhr, lili, Liprin-beta, lmgA, lmgB, Lnk, loj, LPCAT, Lsm12a, Magi, mahe, mask,
mbt, Mcm5, MCTS1, MCU, MED27, MED7, Megf8, mei-217, mei-218, Meltrin, MESK2, MESR4, MESR4-RB, MetRS, Mettl2, Mfap1, Mgat1, mi, Mic26-27, MICAL-like, Mitf, mkg-p, Mkk4, MKP-4, Mms19,
mnb, MnM, Moe, moi, Mov10, Mpc1, Mppe, mr, MrgBP, mri, mrn, mRpL23, mRpL32, mRpL33, mRpL37, mRpL39, mRpL47, mRpS17, Mrtf, Mrtf-RC, msb1l, MTF-1, mth, mus302, mute,
mxt, Mybbp1A, Myo95E, mys, Naa20A, Nadsyn, NaPi-III, NAT1, ND-23, ND-49, ND-MLRQ, ND-SGDH, Ndfip, neb, NELF-B, Nemp, Nin, ninaG, Nmda1, nmo, Nnf1a, nocte, nod, Non2, Nop60B,
norpA, NSD, Ntf-2, Nup133, Nup205, Nup358, Nup93-2, Oatp30B, Oatp30B-RC, Odj, Ogdh, okr, omd, osa, osi, p, P58IPK, pAbp, pad, par-6, Pcif1, Pde11, pds5, Pdss2, Pef,
Pep, Pex12, Pex23, Pfrx, Pfrx-RA, Phf7, PhKgamma, PhKgamma-RA, PI31, Pi3K68D, pico, PIG-C, PIG-L, PIG-U, PIG-V, pira, pix, Plap, PlexB, pod1, PolE4, PolG2, Polr2C, Polr2D, Polr2H,
polybromo, polybromo-RA, Pop4, Pp2A-29B, Pp2C1, Pp4-19C, PPP4R2r, PpV, pr, PrBP, Prosalpha5, Prosbeta2, psidin, Ptip, Ptp61F, Ptpa, Ptpa-RA, Ptpmeg, Ptpmeg2, pug, Pvr, Pvr-RA, Pvr-RF, Pym, qkr58E-3,
qless, qm, r, Rab10, Rab11, Rab11-RB, Rab18, Rab21, Rab21-RC, Rab30, Rab40, Rabex-5, RabX1, Rad23, ras, Ras85D, raskol, Rbbp5, Rbcn-3A, Rbf, Rbf2, Rbp1, Rbp2-RB, rdgA, rec,
Regnase-1, regucalcin, regucalcin-RD, retinin, rg, RhoGAP19D, RhoGAP54D, RhoGAP68F, RhoGAP93B, Rlb1, Rme-8, Rme-8-RA, RNF220, rno, Rok, row, RpL11, RpL18A, RpL26, RpL27, RpL31, RpL32, RpL34a, RpL35, RpL35-RA,
RpL36, RpL36A, RpL7-like, RpLP0-like, Rpn12, Rpn5, Rpn6, Rpp20, RpS12, RpS14a, RpS14b, RpS19a, RpS24, RpS29, RpS3A, RpS7, Rpt6, Rs1, Rtf1, RtGEF, Rtnl1, Rtnl1-RD, rut, rux, S,
S6KL, SA1, Saf6, Saf6-RA, SamDC, sbr, SCCRO4, Scm, Scsalpha1, sds22, Sec16, Sec20, Sec61alpha, Sec61beta, SF2, Sf3a1, Sf3b2, Sf3b6, sfl, Shc, shtd, sick, simj, sina, Sirt2,
Sirt4, skd, SkpA, sky, SLC5A11, SLIRP2, sloth2, SmB, SMC6, smg, smid, smo, SMSr, snama, Snapin, Snx3, Socs16D, Socs16D-RA, Sod2, sordd1, Spase22-23, Spc25, spi, spin, Spn,
spn-E, Spn-RA, spoon, Spred, Spx, sra, Srp14, Srp14-RB, Srp19, Srp68, step, stl, stx, Su(dx), su(f), Su(H), Su(var)2-HP2, Sur-8, sw, Syt14, Syx17, Taf10, Taf10b, TAF1C-like, Taf7,
Tailor, tant, tay, TBC1d7, TER94, Tgs1, THADA, tHMG1, tko, Tmem63, Tmhs, Tnpo, Tnpo-SR, mTor, Tpr2, Tpt, TRAM, Trf4-1, Trmt61, Trp1, Trp1-RB, Trs23, trsn, Ttc19, TTLL4A,
TTLL5, tweek, tyn, U2A, U4-U6-60K, Ubc2, Ubc6, Ube4B, Ubr1, Uch, Uck, Ufd1, unk, uno, Upf1, UQCR-14, usp, Usp10, Usp14, Usp16-45, Utx, Vap33, vers, Vha55, Vha68-1,
viaf, vib, vig2, vir, Vps36, Vps52, Vps8, wac, wapl, Wdr62, wfs1, wmd, wts, Xbp1, Xe7, xmas, XRCC1, Yip1d1, yki, Ykt6, yps, Ythdf, Zip99C
